Organism: Homo sapiens
Source: singleCellBase
Tissue: Kidney

Markers, PMID 31604275 (3):
TNC LUM COL1A1

Cell type: Fibroblast, Kidney
Papers: Spatiotemporal immune zonation of the Human kidney
